MORF4L2 (Homo sapiens): relations recorded in curated interaction databases

MORF4L2 interacts with ACTA1 (BioGRID) [PMID 17573780]; ACTB (BioGRID/HPRD) [PMID 12963728, 17573780]; ACTG1 (BioGRID) [PMID 17573780]; ACTL6A (IntAct/BioGRID/HPRD) [PMID 12963728, 15647280, 16230350, 17573780, 35831314]; ACTR5 (HPRD) [PMID 16230350]; ACTR6 (IntAct/HPRD) [PMID 15647280, 16230350, 24463511]; ACTR8 (HPRD) [PMID 16230350]; AMOTL2 (IntAct/BioGRID) [PMID 32296183]; ANP32E (IntAct) [PMID 24463511]; APEX1 (IntAct) [PMID 20808282]; ARID3A (IntAct/BioGRID) [PMID 32296183]; ASH1L (IntAct/BioGRID) [PMID 28514442, 33961781]; BCL11A (IntAct/BioGRID) [PMID 32296183]; BEND7 (IntAct/BioGRID) [PMID 25416956]; BEX5 (IntAct/BioGRID) [PMID 32296183]; BRCA1 (BioGRID) [PMID 25184681]; BRCA2 (IntAct/BioGRID) [PMID 28514442, 33961781]; BRD4 (BioGRID) [PMID 31239290]; BRD8 (IntAct/BioGRID/HPRD) [PMID 12963728, 15647280, 16230350, 17573780, 20332121, 24463511 and 5 more]; CALCOCO2 (BioGRID) [PMID 33545068]; CAMK2B (IntAct/BioGRID) [PMID 32296183]; CDR2 (IntAct/BioGRID/HPRD) [PMID 11988016]; CEP55 (IntAct/BioGRID) [PMID 25416956, 32296183]; CIT (BioGRID) [PMID 31586073]; CPSF7 (BioGRID) [PMID 35831314].
MORF4L2 interacts with DDIT4L (IntAct/BioGRID) [PMID 25416956, 32296183]; DISC1 (IntAct/BioGRID) [PMID 31413325, 32296183]; DMAP1 (IntAct/BioGRID/HPRD) [PMID 12963728, 15647280, 16230350, 17573780, 24463511, 28514442 and 1 more]; DSCAM (IntAct) [PMID 35914814]; EEF1A1 (IntAct) [PMID 20808282]; EEF2 (IntAct) [PMID 20808282]; EFTUD2 (BioGRID) [PMID 28515276]; EMSY (BioGRID) [PMID 24981860, 26841866]; ENG (IntAct/BioGRID) [PMID 31540324]; EP300 (IntAct) [PMID 20808282]; EP400 (IntAct/BioGRID/HPRD) [PMID 12963728, 15647280, 16230350, 20332121, 24463511, 28514442 and 2 more]; EP400P1 (IntAct/BioGRID) [PMID 28514442, 33961781]; EPC1 (IntAct/BioGRID/HPRD) [PMID 12963728, 15647280, 16230350, 17573780, 20332121, 24463511 and 3 more]; EPC2 (IntAct/BioGRID/HPRD) [PMID 15647280, 17573780, 20332121, 24463511, 28514442, 33961781]; ESR1 (IntAct/BioGRID) [PMID 31527615]; EVI5 (IntAct/BioGRID) [PMID 32296183]; EXOSC1 (IntAct/BioGRID) [PMID 26496610]; EZH2 (BioGRID) [PMID 27634302]; FAM9B (IntAct/BioGRID) [PMID 25416956]; FBXO16 (IntAct/BioGRID) [PMID 32296183]; FBXW7 (BioGRID) [PMID 25720964]; FKBP5 (IntAct) [PMID 25036637]; FOXO1 (IntAct/BioGRID) [PMID 25609649]; FOXR1 (IntAct/BioGRID) [PMID 25609649]; FOXR2 (BioGRID) [PMID 26186194].
MORF4L2 interacts with FZR1 (BioGRID) [PMID 33306668]; GATAD1 (BioGRID) [PMID 20850016, 24981860, 26841866]; GOLGA2 (IntAct/BioGRID) [PMID 25416956]; GPBP1 (IntAct/BioGRID) [PMID 32296183]; GRAMD2B (IntAct/BioGRID) [PMID 25416956]; H2AC20 (BioGRID) [PMID 20332121]; H2AZ1 (IntAct/BioGRID) [PMID 24463511, 33961781]; H2AZ2 (BioGRID) [PMID 17573780]; H2BC1 (BioGRID) [PMID 26186194, 33961781]; H2BC10 (IntAct/BioGRID) [PMID 24463511, 25281560]; H2BC21 (BioGRID) [PMID 17573780, 20332121]; H2BC4 (IntAct/BioGRID) [PMID 24463511, 25281560]; H2BC6 (IntAct/BioGRID) [PMID 24463511, 25281560]; H2BC7 (IntAct/BioGRID) [PMID 24463511, 25281560]; H2BC8 (IntAct/BioGRID) [PMID 24463511, 25281560]; H3-3A (BioGRID) [PMID 36089195]; H3-3B (BioGRID) [PMID 36089195]; H3C1 (BioGRID) [PMID 36089195]; H3C10 (BioGRID) [PMID 36089195]; H3C11 (BioGRID) [PMID 36089195]; H3C12 (BioGRID) [PMID 36089195]; H3C2 (BioGRID) [PMID 36089195]; H3C3 (BioGRID) [PMID 36089195]; H3C4 (BioGRID) [PMID 36089195]; H3C6 (BioGRID) [PMID 36089195].
MORF4L2 interacts with H3C7 (BioGRID) [PMID 36089195]; H3C8 (BioGRID) [PMID 36089195]; H4C1 (BioGRID) [PMID 30804502]; H4C11 (BioGRID) [PMID 30804502]; H4C12 (BioGRID) [PMID 30804502]; H4C13 (BioGRID) [PMID 30804502]; H4C14 (BioGRID) [PMID 30804502]; H4C15 (BioGRID) [PMID 30804502]; H4C16 (BioGRID) [PMID 30804502]; H4C2 (BioGRID) [PMID 30804502]; H4C3 (BioGRID) [PMID 30804502]; H4C4 (BioGRID) [PMID 30804502]; H4C5 (BioGRID) [PMID 30804502]; H4C6 (BioGRID) [PMID 30804502]; H4C8 (BioGRID) [PMID 30804502]; H4C9 (BioGRID) [PMID 30804502]; HABP4 (BioGRID) [PMID 28695742]; HDAC1 (IntAct/BioGRID/HPRD) [PMID 14506250, 17573780, 20332121]; HDAC2 (BioGRID) [PMID 17573780, 20332121, 24981860, 26344197]; HDAC9 (BioGRID) [PMID 14506250]; HEXIM1 (BioGRID) [PMID 29845934]; HMBOX1 (IntAct/BioGRID) [PMID 32296183]; HNRNPK (BioGRID) [PMID 17573780]; HNRNPM (BioGRID) [PMID 17573780]; HNRNPR (IntAct/BioGRID) [PMID 20808282, 26344197].
MORF4L2 interacts with HNRNPU (BioGRID) [PMID 17573780]; HOMEZ (BioGRID) [PMID 32296183]; HSPA1A (IntAct/HPRD) [PMID 12963728, 20808282]; HSPA1B (IntAct/HPRD) [PMID 12963728, 20808282]; HSPA4 (BioGRID) [PMID 17573780]; HSPA4L (BioGRID) [PMID 35831314]; HTT (IntAct) [PMID 32814053]; HUNK (IntAct) [PMID 35914814]; IFI16 (BioGRID) [PMID 31665637]; IKZF1 (IntAct/BioGRID) [PMID 25416956]; ILF2 (IntAct) [PMID 20808282]; ILF3 (IntAct) [PMID 20808282]; ING3 (IntAct/BioGRID/HPRD) [PMID 12963728, 15647280, 16230350, 24463511, 28514442, 33961781]; INO80B (HPRD) [PMID 16230350]; INO80C (HPRD) [PMID 16230350]; INO80E (HPRD) [PMID 16230350]; IPO9 (IntAct) [PMID 24463511]; ITGB1BP2 (IntAct/BioGRID) [PMID 25036637]; JAZF1 (IntAct/BioGRID) [PMID 28514442]; KAT5 (IntAct/BioGRID/HPRD) [PMID 12963728, 15647280, 16230350, 17573780, 20332121, 24463511 and 3 more]; KCTD1 (IntAct/BioGRID) [PMID 32296183]; KDM5A (IntAct/BioGRID) [PMID 17573780, 24981860]; KDM5C (BioGRID) [PMID 33961781]; KLHL3 (BioGRID) [PMID 25416956]; KPNA1 (BioGRID) [PMID 26344197].
MORF4L2 interacts with KPNA2 (BioGRID) [PMID 17573780]; KPNA6 (BioGRID) [PMID 26344197]; KPNB1 (BioGRID) [PMID 17573780]; L3MBTL3 (IntAct/BioGRID) [PMID 25416956, 32296183]; LMNA (BioGRID) [PMID 17573780]; LUZP4 (IntAct/BioGRID) [PMID 32296183]; LZTS2 (IntAct/BioGRID) [PMID 25416956]; MAFB (BioGRID) [PMID 31822558]; MAPT (IntAct) [PMID 35063084]; MAX (BioGRID) [PMID 29028833]; MBD6 (BioGRID) [PMID 36180891]; MBTD1 (IntAct/BioGRID) [PMID 17573780, 27153538, 28514442, 33961781, 35705031]; MCM2 (IntAct) [PMID 20808282]; MCM3 (IntAct) [PMID 20808282]; MCM4 (IntAct) [PMID 20808282]; MCM5 (IntAct/BioGRID) [PMID 20808282, 35831314]; MCM6 (IntAct) [PMID 20808282]; MCM7 (IntAct) [PMID 20808282]; MEAF6 (IntAct/BioGRID/HPRD) [PMID 12963728, 15647280, 16230350, 28514442, 33961781]; MEOX2 (BioGRID) [PMID 32296183]; MORF4L1 (IntAct/BioGRID/HPRD) [PMID 12963728, 15647280, 16230350, 19553677, 20808282, 22038470 and 6 more]; MPDU1 (IntAct/BioGRID) [PMID 17353931]; MRE11 (IntAct) [PMID 20808282]; MRFAP1 (IntAct/BioGRID/HPRD) [PMID 14506250, 17353931, 17573780, 21516116, 22038470, 25416956 and 3 more]; MRFAP1L1 (IntAct/BioGRID) [PMID 25416956, 28514442, 32296183, 33961781].
MORF4L2 interacts with MRGBP (IntAct/BioGRID/HPRD) [PMID 12963728, 15647280, 16230350, 17573780, 20332121, 24463511 and 7 more]; MRPL12 (IntAct/BioGRID) [PMID 32296183]; MYC (IntAct/BioGRID) [PMID 35013218, 35140242]; MYCN (BioGRID) [PMID 35013218]; NAB2 (IntAct/BioGRID) [PMID 32296183]; NBR1 (BioGRID) [PMID 33545068]; NFRKB (HPRD) [PMID 16230350]; NFX1 (BioGRID) [PMID 31059266]; ORC2 (IntAct) [PMID 20808282]; PALB2 (IntAct/BioGRID) [PMID 19553677, 20332121, 21466675, 24981860, 28514442, 33961781]; PARN (BioGRID) [PMID 35831314]; PDIA5 (BioGRID) [PMID 26344197]; PHB1 (BioGRID) [PMID 27025967]; PHC2 (IntAct/BioGRID) [PMID 25416956]; PHF12 (IntAct/BioGRID) [PMID 17573780, 20332121, 24981860, 26496610, 26841866, 28514442 and 1 more]; PIBF1 (BioGRID) [PMID 32296183]; PICK1 (IntAct/BioGRID) [PMID 32296183]; PITPNA (IntAct/BioGRID) [PMID 17353931]; PNMA2 (IntAct/BioGRID) [PMID 25416956]; POU6F2 (IntAct/BioGRID) [PMID 32296183]; PRKDC (IntAct) [PMID 20808282, 24463511]; PSME4 (BioGRID) [PMID 35831314]; RAD50 (IntAct) [PMID 20808282]; RAMP2 (HPRD) [PMID 16230350]; RB1 (IntAct/BioGRID/HPRD) [PMID 14506250].
MORF4L2 interacts with RBBP7 (BioGRID) [PMID 17573780, 20332121]; RBP2 (BioGRID) [PMID 20332121]; RC3H1 (BioGRID) [PMID 30209976]; RECQL4 (BioGRID) [PMID 29229926]; REL (IntAct/BioGRID) [PMID 32296183]; RNF4 (BioGRID) [PMID 29180619]; RPA1 (BioGRID) [PMID 24332808, 35831314]; RPA2 (BioGRID) [PMID 24332808]; RPA3 (BioGRID) [PMID 24332808]; RUVBL1 (IntAct/BioGRID/HPRD) [PMID 12963728, 15647280, 16230350, 17573780, 20332121, 20808282 and 3 more]; RUVBL2 (IntAct/BioGRID/HPRD) [PMID 12963728, 15647280, 16230350, 17573780, 20332121, 20808282 and 3 more]; SATB2 (IntAct/BioGRID) [PMID 28514442, 33961781]; SERBP1 (BioGRID) [PMID 28695742]; SIN3A (BioGRID/HPRD) [PMID 12391155]; SIN3B (BioGRID) [PMID 17573780, 20332121, 24981860]; SLC16A11 (IntAct) [PMID 28666119]; SNW1 (IntAct) [PMID 20467437]; SPG11 (IntAct); SQSTM1 (BioGRID) [PMID 33545068]; SRCAP (IntAct/BioGRID/HPRD) [PMID 15647280, 16230350, 17573780, 24463511]; SSRP1 (IntAct) [PMID 24463511]; SUPT16H (IntAct) [PMID 24463511]; SYN3 (BioGRID) [PMID 32296183]; SYNCRIP (IntAct/BioGRID) [PMID 20808282, 26344197]; TAB1 (BioGRID) [PMID 21903422, 33961781].
MORF4L2 interacts with THAP1 (IntAct/BioGRID) [PMID 25416956]; TLE1 (HPRD) [PMID 12391155]; TLE5 (IntAct/BioGRID) [PMID 25416956]; TNIP1 (IntAct/BioGRID) [PMID 25416956, 31515488]; TNNT2 (IntAct/BioGRID) [PMID 25416956]; TRIM41 (IntAct/BioGRID) [PMID 32296183]; TROAP (HPRD) [PMID 16230350]; TRRAP (IntAct/BioGRID/HPRD) [PMID 12963728, 15647280, 16230350, 20332121, 24463511, 26344197 and 3 more]; TSN (IntAct/BioGRID) [PMID 32296183]; TUBA1A (BioGRID) [PMID 17573780]; TUBB2A (BioGRID) [PMID 17573780]; UBE2O (BioGRID) [PMID 36273042]; UBXN7 (BioGRID) [PMID 26389662]; VAPB (BioGRID) [PMID 26344197]; VPS72 (IntAct/BioGRID/HPRD) [PMID 15647280, 16230350, 24463511, 28514442, 33961781, 35831314]; XRCC5 (IntAct) [PMID 24463511]; YEATS4 (IntAct/BioGRID/HPRD) [PMID 12963728, 15647280, 16230350, 24463511, 26186194, 28514442 and 1 more]; YIF1A (HPRD) [PMID 12963728]; ZBTB10 (IntAct/BioGRID) [PMID 25416956]; ZBTB14 (IntAct/BioGRID) [PMID 25416956]; ZBTB26 (IntAct/BioGRID) [PMID 32296183]; ZBTB43 (IntAct/BioGRID) [PMID 25416956, 31515488]; ZBTB7B (IntAct/BioGRID) [PMID 25416956]; ZNF131 (BioGRID) [PMID 17573780]; ZNF48 (IntAct/BioGRID) [PMID 32296183].
MORF4L2 interacts with ZNHIT1 (IntAct/HPRD) [PMID 15647280, 16230350, 24463511]; ZRANB1 (BioGRID) [PMID 35944360].
MORF4L2 is in a complex with ACTB (IntAct) [PMID 12963728, 14681455, 14966270, 15647280, 27153538]; ACTL6A (IntAct/CORUM) [PMID 12963728, 14681455, 14966270, 15647280, 27153538]; BRD8 (IntAct/CORUM) [PMID 12963728, 14681455, 14966270, 15647280, 27153538]; DMAP1 (IntAct/CORUM) [PMID 12963728, 14681455, 14966270, 15647280, 27153538]; EP400 (IntAct/CORUM) [PMID 12963728, 14681455, 14966270, 15647280, 27153538]; EPC1 (IntAct/CORUM) [PMID 12963728, 14681455, 14966270, 15647280, 27153538]; EPC2 (IntAct) [PMID 12963728, 14681455, 14966270, 15647280, 27153538]; ING3 (IntAct/CORUM) [PMID 12963728, 14681455, 14966270, 15647280, 27153538]; KAT5 (IntAct/CORUM) [PMID 12963728, 14681455, 14966270, 15647280, 27153538]; MBTD1 (IntAct) [PMID 12963728, 14681455, 14966270, 15647280, 27153538]; MEAF6 (IntAct/CORUM) [PMID 12963728, 14681455, 14966270, 15647280, 27153538]; MORF4L1 (IntAct/CORUM) [PMID 12963728, 14681455, 14966270, 15647280, 27153538]; MRGBP (IntAct/CORUM) [PMID 12963728, 14681455, 14966270, 15647280, 27153538]; RUVBL1 (IntAct/CORUM) [PMID 12963728, 14681455, 14966270, 15647280, 27153538]; RUVBL2 (IntAct/CORUM) [PMID 12963728, 14681455, 14966270, 15647280, 27153538]; TRRAP (IntAct/CORUM) [PMID 12963728, 14681455, 14966270, 15647280, 27153538]; VPS72 (IntAct/CORUM) [PMID 12963728, 14681455, 14966270, 15647280, 27153538]; YEATS4 (IntAct/CORUM) [PMID 12963728, 14681455, 14966270, 15647280, 27153538].